Organism: Homo sapiens
Source: Enrichr library Rummagene signatures
Set type: gene sets mined from supplementary tables of open-access papers
Resource: https://rummagene.com/

Labelled down (337):
BCL6, BCL6B, C6, CAMK1, CAMK1D, CAMKK2, CBX4, CCNE1, CD4, CDC34, CDC37, CDC6, CDH13, CDK9, CDX2, CEBPA, CEBPG, CHEK2, CIC, CILK1, CRIP1, CRY2, CSDC2, CTDSP1, CTH,
CTNNBIP1, CTNND1, DAPK3, DAXX, DDX11, DDX11L8, DDX12P, DNAJC2, DNM2, E2F1, E2F3, EDC3, EEF2, EGFR, EIF2AK3, EIF2AK4, EIF4G1, EIF5, ELAVL1, ELP1, EP300, ERCC3, ERF, ERP29, ESR1,
ETS1, EXOSC5, F12, F2, F2RL1, FABP4, FGF10, FKBP8, FLII, FZD2, FZD5, G6PC1, GMCL1, GMCL2, GMEB2, GPRC5C, GSPT1, GTF2H4, GTF3C1, HCFC1, HES6, HGS, HIF1A, HINT1, HIRA,
HMGA1, HNRNPA0, HNRNPAB, HNRNPR, HOXB2, HSBP1, HSF1, IGF2, ILK, INPPL1, IRAK1, IRF5, IRF6, IRF7, ITGA6, JUN, KANK2, KAT5, KDM2A, KDM6A, KHSRP, KLF6, LGR4, LMNA, LSM14A,
LTF, MACROH2A2, MAF1, MAML1, MAN2B1, MAP2K3, MAP3K5, MAVS, MBTD1, MECP2, MED1, MED10, MED12, MED15, MED25, MED31, MEGF8, MET, MGRN1, MICAL2, MKKS, MKNK1, MKNK2, MN1, MNAT1,
MNDA, MNT, MORF4L1, MPV17L2, MRTFA, MRTFB, MTA1, MTA2, MTG1, MYBBP1A, MYBL2, NAA60, NACC1, NEDD4L, NFIA, NFKB2, NFKBIB, NFKBIL1, NFYC, NKX6-1, NME1-NME2, NME2, NME2P1, NOP2, NOS1,
NPAS2, NPNT, NR2F2, NR2F6, NR5A2, NSD3, NUP85, ONECUT1, ORC1, OTUD7B, OTX1, OVOL1, P2RY1, PARP10, PATZ1, PAWR, PBX1, PCK1, PDPK1, PDPK2P, PIM1, PINK1, PIR, PIWIL2, PLA2G10,
PLA2G1B, PNRC1, POFUT1, POLD1, POLR2H, POM121, POM121B, POM121C, POU2AF1, PPRC1, PRDM16, PRKCSH, PRKD2, PRKDC, PROX1, PRR13, PSMB10, PTGES2, PTK2B, PTPA, PTPN22, PYHIN1, RAB27A, RAF1, RALY,
RB1CC1, RBM14, RBM14-RBM4, RBM15B, RBM39, RBPJ, RBX1, REL, RGS2, RHOG, RLIM, RNF25, RNF40, RNF41, RNH1, RPL39, RPL7, RPL9, RPLP0, RPLP0P6, RPS2, RPS6KB2, RTF1, RUVBL2, S1PR1,
SAFB2, SALL2, SAMHD1, SATB1, SAV1, SCAP, SCRT2, SCYL1, SEC16B, SETD1B, SETD7, SF3B4, SFPQ, SIRT6, SIRT7, SIX3, SLC9A1, SMAD1, SMAD6, SMARCA2, SMARCB1, SMARCD3, SMG5, SMO, SNRNP70,
SNRPA, SORBS3, SOX8, SPRED2, SRCAP, SRPK1, SRSF9, SSB, STAT1, STRAP, SUB1, SUPT5H, TADA3, TAF11, TAF15, TAF6, TAF8, TARBP2, TBL1X, TBL1Y, TCEA3, TCF19, TCF3, TCF7L1, TEAD4,
TET2, TFAM, TFE3, TFPT, TGIF2, THRAP3, TICAM1, TIPARP, TNFRSF1B, TNFSF13, TNIP2, TOB2, TOP1, TP53INP1, TRABD, TRADD, TRIB2, TRIM11, TRIM24, TRIM38, TRIM62, TRIM8, TSKU, TSPAN8, U2AF2,
UBAP2, UBXN2A, USP16, USP21, VARS2, VTN, WDR5, WWC1, XRCC6, YAP1, ZBED6, ZBTB16, ZBTB22, ZBTB26, ZBTB3, ZBTB45, ZBTB7A, ZFHX3, ZFP36, ZMIZ2, ZNF205, ZNF213, ZNF219, ZNF362, ZNF513,
ZNF524, ZNF597, ZNF598, ZNF629, ZNF655, ZNF704, ZNF710, ZNF768, ZNF775, ZSCAN21, ZXDA, ZXDB

Gene list: PMC6547541-13059 2019 1713 MOESM2 ESM.xlsx-PageRank DN-Unnamed 21
Study: PMC6547541
